Organism: Homo sapiens
Source: DisGeNET, all sources
Class: Finding

Score 0.3 or more (6):
CDH2, MN1, SLC5A6, SUPT16H, SUZ12, MED12L

Score 0.1 to 0.3 (64):
- AARS1 (alanyl-tRNA synthetase 1)
- ATP6V1A (ATPase H+ transporting V1 subunit A)
- CACNA1A (calcium voltage-gated channel subunit alpha1 A)
- CACNA1B (calcium voltage-gated channel subunit alpha1 B)
- CLTC (clathrin heavy chain)
- COL3A1 (collagen type III alpha 1 chain)
- DNM1 (dynamin 1)
- EEF1A2 (eukaryotic translation elongation factor 1 alpha 2)
- ERCC5 (ERCC excision repair 5, endonuclease)
- FGF12 (fibroblast growth factor 12)
- FOXG1 (forkhead box G1)
- MTOR (mechanistic target of rapamycin kinase)
- GABRB2 (gamma-aminobutyric acid type A receptor subunit beta2)
- GABRG2 (gamma-aminobutyric acid type A receptor subunit gamma2)
- GLI3 (GLI family zinc finger 3)
- GRIN2D (glutamate ionotropic receptor NMDA type subunit 2D)
- KCNA2 (potassium voltage-gated channel subfamily A member 2)
- KCNB1 (potassium voltage-gated channel subfamily B member 1)
- KMT2A (lysine methyltransferase 2A)
- NTRK2 (neurotrophic receptor tyrosine kinase 2)
- PDHA1 (pyruvate dehydrogenase E1 subunit alpha 1)
- PPP3CA (protein phosphatase 3 catalytic subunit alpha)
- SCN3A (sodium voltage-gated channel alpha subunit 3)
- SCN8A (sodium voltage-gated channel alpha subunit 8)
- SLC1A2 (solute carrier family 1 member 2)
- SMARCA4 (SWI/SNF related BAF chromatin remodeling complex subunit ATPase 4)
- SMARCB1 (SWI/SNF related BAF chromatin remodeling complex subunit B1)
- STXBP1 (syntaxin binding protein 1)
- UBE3A (ubiquitin protein ligase E3A)
- UBTF (upstream binding transcription factor)
- YWHAG (tyrosine 3-monooxygenase/tryptophan 5-monooxygenase activation protein gamma)
- AP3B2 (adaptor related protein complex 3 subunit beta 2)
- RBM10 (RNA binding motif protein 10)
- SMC1A (structural maintenance of chromosomes 1A)
- ARID1A (AT-rich interaction domain 1A)
- SYNGAP1 (synaptic Ras GTPase activating protein 1)
- SYNJ1 (synaptojanin 1)
- SNAP29 (synaptosome associated protein 29)
- KIAA0586 (KIAA0586)
- CNKSR2 (connector enhancer of kinase suppressor of Ras 2)
- TRAK1 (trafficking kinesin protein 1)
- RPGRIP1L (RPGRIP1 like)
- SZT2 (SZT2 subunit of KICSTOR complex)
- PARS2 (prolyl-tRNA synthetase 2, mitochondrial)
- NECAP1 (NECAP endocytosis associated 1)
- CYFIP2 (cytoplasmic FMR1 interacting protein 2)
- TMEM216 (transmembrane protein 216)
- ACTL6B (actin like 6B)
- WWOX (WW domain containing oxidoreductase)
- KMT2E (lysine methyltransferase 2E (inactive))
- KLHL7 (kelch like family member 7)
- ZNF462 (zinc finger protein 462)
- ARV1 (ARV1 fatty acid homeostasis modulator)
- CSPP1 (centrosome and spindle pole associated protein 1)
- UBA5 (ubiquitin like modifier activating enzyme 5)
- DHDDS (dehydrodolichyl diphosphate synthase subunit)
- PNPT1 (polyribonucleotide nucleotidyltransferase 1)
- C12orf57 (chromosome 12 open reading frame 57)
- NUS1 (NUS1 dehydrodolichyl diphosphate synthase subunit)
- ASXL1 (ASXL transcriptional regulator 1)
- SLC13A5 (solute carrier family 13 member 5)
- HCN1 (hyperpolarization activated cyclic nucleotide gated potassium channel 1)
- BIVM-ERCC5 (BIVM-ERCC5 readthrough)
- SNHG14 (small nucleolar RNA host gene 14)

Disease: Abnormal corpus callosum morphology
UMLS: C1842581
